# ZNF563 (zinc finger protein 563)

Organism: Homo sapiens
Source: ChEA3 tissue library, endocrine glands
Content: genes co-expressed with the factor in samples of this tissue

Co-expressed genes (300):
ZNF257, FAM180B, KCNK10, RPL12P4, NCR1, XTBD1, TDRD1, ACTG1P11, ACTG1P2, XKR5, ITIH1, SERTAD3, FAM74A4, ZIK1P1, SERPINI2, DCAF4L1, CLXN, RP11-453N18.1, CFL1P2, RPL23AP43, ODCP, ZNF710, UGT3A1, ZDHHC8BP, RP11-815J4.5,
GXYLT1P2, XTBD1P1, RP11-232D9.2, ENTR1P2, AC073464.4, RASSF1, ORM2, TCP11L1, RP11-23J18.1, NELL1, STX18, CCL23, ENKUR, CSNK1A1L, RP11-307A17.2, FBXW4P1, SYN3, AC005019.2, HOXB8, HIGD1AP1, CLEC18A, TLCD4-RWDD3, HNRNPA1P17, RPL8P2, EEF1GP8,
RBP5, PIWIL3, CCT6P2, NUGGC, RP4-635E18.9, EXOC3L2, MCUB, PLRG1, CTD-2086L14.1, PNPLA3, CNOT7P1, TMEM88, ANPEP, NUP54, NEIL2, TMEM185A, FSD1, USP4, RP11-313J2.1, RP11-705C15.2, CAPN13, AL356289.1, BRD7P2, ZNF799, AP002381.2,
C2CD2L, KRABD4, CDKL3, CYP2B7P, ZSCAN10, XRCC1, GRK7, RWDD3, METTL6, ZCCHC17, CPSF4, LIAS, SDHD, CTD-3105H18.18, PDRG1, EVA1A, AL353662.1, CUL1, ASPA, TOX3, FGF22, CTD-2014B16.2, ARRDC1, ACVR2A, RP11-96L14.7,
ANXA13, AKR7L, NPHP1, SLC25A38, CFHR1, TUBG2, LAX1, ISG20L2, GALR1, ANKRD13C, RP11-314N13.10, GYG2P1, APOBEC3A, ZNF593, MTG2, AC004980.9, PPP5D1P, PDIA5, AC010468.1, NOSIP, FAM13C, RP5-859M6.1, MTCO3P13, KIF6, SUCLA2,
ZNF681, SLC25A5P1, SLC25A53, COPS4, FRG2C, DCX, POLD3, TLR10, SNW1, LDB1, CACTIN, MKRN3, MRPL49, LA16C-431H6.6, AC009245.3, CDK2AP2, BNIP3P37, ESR2, LDHC, LMX1B, GTF2IP11, PRMT2IP, AC019050.1, AC013474.4, MMS22L,
ODAD1, ENTR1, DZIP1, BNIP3P28, CCS, OPRK1, MAP1LC3B2, PTCHD1, CRIPTO3, HSP90AB7P, RPL35P5, GAPDHP71, CATSPER2P1, ATAD5, SKIDA1, UBE2L5, PCCB, ATP6V1D, UBXN2A, TSEN54, GALNT13, IFT43, CCM2, ETV2, LRRC8A,
KNG1, RPIA, SMU1, ZNF391, RP11-64K7.1, VENTXP4, MAML1, LRRC37A6P, CH17-60O17.11, IGHVII-44-2D, CXXC4, TTPA, RP11-619A10.1, HNRNPA1P6, KLK2, CEACAM19, METTL26, AGBL2, GPATCH1, RP11-3K16.1, AHSA1, EEF1A1P4, B9D2, RP11-472B18.1, FKRP,
GIMAP7, ERAL1, KBTBD3, ZCCHC4, GSTA3, CATSPER2, NIPA2, MAPDA, UTP11, MTND1P32, RAB3A, UBE2L6, GRM7, RP11-244E17.1, LIN52, SH2D6, TRPV3, INSL6, TFB1M, MAGEA10, CNOT7, CNOT9, HP, GRAMD4P3, MANSC1,
GINS4, SLC25A19, SPOP, RP11-310N16.1, PLA2G2C, PAGE5, RP11-506B6.7, COPS8, DNAH2, RNF181, ISG15, ZNF418, EFCAB5, MRM2, PPP5C, FAM9B, ZNF599, C8orf44, ZMYM5, ZNF107, AC025335.1, RP11-339A7.1, SBSPON, LYSMD1, CCDC28A-AS1,
ARMCX1, VAMP5, RNF223, CRKL, GSTA9P, CDC20B, MPV17L2, SLC22A9, RARS2, MRO, ASZ1, MOCS3, AC005281.1, TIMM44, UPP1, PEX13, FAHD1, SIVA1, RECQL4, ZNF490, CDC42EP1, ZNF969P, FBXL18, ROS1, FAM149B1,
TDRD12, RHBDL2, PSMD10, SPAST, GPR157, OMA1, C4orf33, NDUFA12, LRRC37A16P, HMGB1P39, VPS37A, CMKLR2, GEMIN2, DDTL, CLN8, STX8, ANKLE1, IMP4, CEP135, ZNF844, RP11-1012A1.4, CCDC62, ZNF527, BAK1, MRPS18C
